Senior-Loken syndrome 7
Drosophila melanogaster, Alliance of Genome Resources disease annotations

A Senior-Loken syndrome that has material basis in homozygous or compound heterozygous mutation in the SDCCAG8 gene on chromosome 1q43.

Identifier: DOID:0061281
Synonyms: SLSN7
Parent terms: is a Senior-Loken syndrome; is a retinal degeneration
Evidence codes: IEA electronic annotation

Associated genes (1):
- CG45105 (uncharacterized protein): implicated via orthology, IEA based on SDCCAG8 (Hsa)
